microRNA set: GO0045785 positive regulation of cell adhesion
Species: Mus musculus
Database: miEAA, miRWalk GO mature

microRNAs (18):
mmu-miR-340-5p, mmu-miR-26a-5p, mmu-miR-301b-3p, mmu-miR-30e-5p, mmu-miR-17-5p, mmu-miR-150-5p, mmu-miR-19b-3p, mmu-miR-136-5p, mmu-miR-425-5p, mmu-miR-362-5p, mmu-miR-20b-5p, mmu-miR-16-5p, mmu-miR-324-3p, mmu-miR-93-5p, mmu-let-7b-5p, mmu-miR-758-3p, mmu-miR-15a-5p, mmu-miR-146a-5p
